# Flattened femoral head

Organism: Homo sapiens
Source: Human Phenotype Ontology gene annotations

An abnormally flattened femoral head.

Genes with this phenotype in their diseases (7):
- COL2A1 (collagen type II alpha 1 chain): Spondyloperipheral dysplasia-short ulna syndrome (ORPHA:1856, occasional); Familial avascular necrosis of femoral head (ORPHA:86820, frequent)
- GLB1 (galactosidase beta 1): GM1 gangliosidosis type 1 (ORPHA:79255, occasional)
- PRG4 (proteoglycan 4): Camptodactyly-arthropathy-coxa-vara-pericarditis syndrome (ORPHA:2848, very frequent)
- RAB33B (RAB33B, member RAS oncogene family): Smith-McCort dysplasia 2 (OMIM:615222, 1/1)
- RSPRY1 (ring finger and SPRY domain containing 1): Progressive spondyloepimetaphyseal dysplasia-short stature-short fourth metatarsals-intellectual disability syndrome (ORPHA:457395, occasional)
- TRAPPC2 (trafficking protein particle complex subunit 2): Spondyloepiphyseal dysplasia tarda (ORPHA:93284, occasional)
- TRPV4 (transient receptor potential cation channel subfamily V member 4): Familial avascular necrosis of femoral head (ORPHA:86820, frequent)

Identifier: HP:0008812
Synonyms: Flat head of thigh bone
Parent terms: is a Abnormal femoral head morphology
